Organism: Homo sapiens
Source: ChEA3 tissue library, circulatory
Content: genes co-expressed with the factor in samples of this tissue

Co-expressed genes (300):
SEMA3F, HOXB3, HOXB6, PRR29, GNAI2, PLXND1, ICAM2, SLC29A1, EFNA4, HOXA4, GGA3, SLC45A3, SLC16A13, SPAAR, ADGRG1, ABI3, HPCAL1, B3GNT8, SLC4A11, ADAM15, CPSF1, APLN, ARHGEF15, PXN, JUP,
RHPN1, HOXB7, ARAP3, PLEKHG5, DOCK6, SEMA6B, SULF2, SH2D3C, MBOAT7, GNB3, MINK1, SIPA1, FAM171A2, MAP3K11, HSPA12B, ZDHHC8, MED24, TTYH3, FHOD1, CCDC188, CDH24, LRRC3, SAMD10, MAP4K2, ZNF524,
ROBO4, NBEAL2, NHSL3, CCNJL, SIN3B, SGSH, PLEKHG4, RASIP1, ESAM, TSPAN14, TDRD10, EPHB2, SNCG, OSBPL7, ATP6AP1, TMEM79, ANKRD13B, CDH5, LYL1, TSC22D4, TEPSIN, CCDC159, HOXA6, XRCC1, CERS1,
FBXL19, HOXB8, DBNDD1, PWWP2B, DMTN, ZNF710, ADAMTS7, CTXN1, ZNF775, HOXA1, HOXB5, EPOR, PLCG1, HOXD4, TOP3B, KAT2A, RGL2, RAB11FIP3, AK1, TECPR1, KANK3, VSIG2, GPR162, C17orf67, MTA1,
TMEM25, RGS11, TMEM255B, DGKZ, BBC3, NECTIN2, OPRL1, PPT2, PGAP6, CEL, NRGN, RGS19, TRIM46, SYCE1L, CASKIN2, TMEM94, FAM171A1, MATCAP1, SCARF1, TCF15, CLEC4GP1, TACSTD2, RNF208, RSAD1, COL27A1,
TSPAN15, FAM167B, SHC2, ECE1, TSPAN9, ZNF341, CCM2L, PLXNB3, SH2B1, TRIM65, SLC9A5, PCGF2, FOXO6, TAOK2, PPOX, NECTIN1, BCAR1, HSF1, HID1, ENG, NOS3, NUDT14, FAM3D, LIMD2, XKR8,
CLDN15, GRAP, TBKBP1, CMTM1, HDAC7, MAPK12, ZFYVE19, SHANK3, SHROOM2, GRN, BORCS6, HES7, CTA-963H5.5, MAML3, ORAI1, PPM1F, SGSM3, FIGNL2, PRRG2, PRR14, AC009336.19, TRPV4, PREX1, PRKAR1B, RNPEPL1,
HOXA7, ZMIZ2, CACNB3, LTB4R2, UBTD1, NRARP, SPTBN5, GIT1, NPDC1, CARD11, TBC1D13, GPSM3, PIAS4, RNF44, NYAP1, CDK2AP2P2, CLMB, ZNF358, DNAJC4, SEMA4G, PRICKLE4, ARVCF, SAMD14, SLC25A35, FAM43A,
ZBTB45, LRRC20, ROM1, WDR24, RALGDS, ZDHHC1, WBP2, NKIRAS2, TOR4A, CDIP1, SH3RF3, TRIM47, TMEM102, FAAP100, RP11-1166P10.1, STK25, SAXO4, DAB2IP, RP11-565P22.6, ABCG4, ZFP92, MMP25, COL18A1, SPINDOC, SPACDR,
HDAC10, DUSP8P5, PDGFB, TUT1, TCF3, SSBP4, DLG4, SLC12A9, PKN3, INPP5E, ZNF512B, SDCBP2, SLC26A11, ATAT1, PACS2, PGS1, GMIP, VILL, CTC-435M10.3, MEN1, PNPLA6, PLPP4, FBXO10, SCAMP5, TGFB1,
NOS1AP, ZNF76, ENGASE, MEX3A, BAX, TUSC2, RP13-104F24.3, TMEM91, CARD10, HECTD3, CBARP, DYRK1B, PIDD1, NUP62, HSD17B14, ZNF692, CARM1, C1orf226, GDPD3, NISCH, POLL, NEIL1, TSPEAR, BAHD1, MAN2A2,
COASY, SH2B3, ZNF581, JAG2, MYLK2, WSCD1, SYNGR2, MYPOP, RAPGEF1, SPHK2, NEURL4, MIF4GD, SLC25A29, ANO8, CRIP2, C20orf96, TOR2A, CLSTN3, TMEM150A, MED15, MCAM, LRCH4, PTGER4P2, HSPG2, DIPK2B

Transcription factor: HOXB4 (homeobox B4)
